Organism: Homo sapiens
Source: Harmonizome dataset GO Cellular Component Annotations 2015
Set type: cellular component

Genes (47):
COXFA4, MT-ND1, MT-ND2, MT-ND3, MT-ND4, MT-ND4L, MT-ND5, NDUFA1, NDUFA10, NDUFA11, NDUFA12, NDUFA13, NDUFA2, NDUFA3, NDUFA5, NDUFA6, NDUFA7, NDUFA8, NDUFA9, NDUFAB1, NDUFAF1, NDUFB1, NDUFB10, NDUFB11, NDUFB2,
NDUFB3, NDUFB4, NDUFB5, NDUFB6, NDUFB7, NDUFB8, NDUFB9, NDUFC1, NDUFC2, NDUFS1, NDUFS2, NDUFS3, NDUFS4, NDUFS5, NDUFS6, NDUFS7, NDUFS8, NDUFV1, NDUFV2, NDUFV3, PARK7, SNCA

Set: nadh dehydrogenase complex
An integral membrane complex that possesses NADH oxidoreductase activity. The complex is one of the components of the electron transport chain. It catalyzes the transfer of a pair of electrons from NADH to a quinone. (Gene Ontology, GO_0030964)
Link: http://amigo.geneontology.org/amigo/term/GO:0030964
